# GO0042473 outer ear morphogenesis

Organism: Mus musculus
Source: miEAA, miRWalk GO mature

microRNAs (3):
mmu-miR-24-3p, mmu-miR-182-5p, mmu-miR-26a-5p
